Set: Pseudovaginal Perineoscrotal Hypospadias
Species: Homo sapiens
Database: Harmonizome dataset DisGeNET Gene-Disease Associations
Link: https://www.disgenet.org/browser/0/1/0/C0268297
Set type: disease
Association: gene-disease associations curated from genetic association studies
Measurement: genetic association by data aggregation from genome-wide association and other genetic association studies

Genes (8):
AR, GART, GHR, HSD17B3, PAICS, PRPH2, SHBG, SRD5A2
